stroke
Rattus norvegicus, Alliance of Genome Resources disease annotations

A cerebrovascular disease that is characterized by disruption of blood flow to the brain resulting in damage to brain cells due to a lack of oxygen.

Identifier: DOID:0051061
Synonyms: Acute Cerebrovascular Accident; acute cerebrovascular accidents; Acute Stroke; Acute Strokes; Apoplexy; Brain Vascular Accident
Parent terms: is a cerebrovascular disease
Child terms with annotated genes: ischemic stroke (6); brain infarction (275)
Evidence codes: IAGP association of genotype and phenotype; IDA direct assay; IEA electronic annotation; IEP expression pattern; IMP mutant phenotype

Associated genes (155):
- Abcc8: implicated via orthology, IEA based on ABCC8 (Hsa)
- Acan (aggrecan): implicated, IDA PMID:24664200
- Ace: implicated via orthology, IEA based on ACE (Hsa) | implicated, IMP PMID:21901125
- Ache: marker via orthology, IEA based on ACHE (Hsa)
- Adamts12: implicated via orthology, IEA based on ADAMTS12 (Hsa)
- Adamts2 (ADAM metallopeptidase with thrombospondin type 1 motif, 2): implicated via orthology, IEA based on ADAMTS2 (Hsa)
- Adipoq: marker via orthology, IEA based on ADIPOQ (Hsa)
- Adm: marker, IEP PMID:21695352
- Ager: implicated via orthology, IEA based on AGER (Hsa) | implicated, IDA PMID:21683770
- Agt: implicated via orthology, IEA based on AGT (Hsa)
- Agtr2: implicated, IMP PMID:19246705
- Agxt2: implicated via orthology, IEA based on AGXT2 (Hsa)
- Ahsg: marker via orthology, IEA based on AHSG (Hsa)
- Alb: marker via orthology, IEA based on ALB (Hsa)
- Aldoc: marker via orthology, IEA based on ALDOC (Hsa)
- Alox5ap (arachidonate 5-lipoxygenase activating protein): implicated via orthology, IEA based on ALOX5AP (Hsa) | marker, IEP PMID:17922411
- Angpt1: marker, IEP PMID:11822892; IEP PMID:17356562
- Angpt2: marker, IEP PMID:15637314
- Apod: marker, IEP PMID:17851453
- Apoh: implicated via orthology, IEA based on APOH (Hsa)
- Ascl1: implicated, IDA PMID:16730914
- Avp (arginine vasopressin): marker via orthology, IEA based on AVP (Hsa)
- Bche: marker via orthology, IEA based on BCHE (Hsa)
- Bdnf: marker, IEP PMID:34284448
- Bmp4 (bone morphogenetic protein 4): implicated, IMP PMID:16730912
- C5h1orf167: implicated via orthology, IEA based on C1orf167 (Hsa)
- Casp2: marker, IEP PMID:12067235
- Casp3: marker, IEP PMID:18463494
- Cast: implicated, IDA PMID:20116408
- Ccl12: implicated via orthology, IEA based on CCL2 (Hsa)
- Ccl2: implicated via orthology, IEA based on CCL2 (Hsa) | marker, IEP PMID:18473828
- Cd40 (CD40 molecule): marker via orthology, IEA based on CD40 (Hsa)
- Cd44: marker, IEP PMID:16837837
- Cd63: marker via orthology, IEA based on CD63 (Hsa)
- Cfh: marker, IEP PMID:21695352
- Col4a1: implicated via orthology, IEA based on COL4A1 (Hsa)
- Col4a2: implicated via orthology, IEA based on COL4A2 (Hsa)
- Csf3: implicated via orthology, IEA based on CSF3 (Hsa)
- Cspg4: marker, IEP PMID:21951366
- Ctnnb1: marker via orthology, IEA based on CTNNB1 (Hsa)
- Cxcl1: marker, IEP PMID:21124781
- Cyp11b3: implicated via orthology, IEA based on CYP11B2 (Hsa)
- Ednra: implicated, IMP PMID:17597600
- Enpp1: implicated via orthology, IEA based on ENPP1 (Hsa)
- Ephx2: implicated, IAGP PMID:18086949 | implicated via orthology, IEA based on EPHX2 (Hsa)
- Erbb4: marker, IEP PMID:15694257
- Esr2: implicated, IDA PMID:24406718
- F12 (coagulation factor XII): implicated via orthology, IEA based on F12 (Hsa)
- F13a1: implicated via orthology, IEA based on F13A1 (Hsa)
- F2: implicated via orthology, IEA based on F2 (Hsa)
- F8: marker via orthology, IEA based on F8 (Hsa)
- Fabp2: implicated via orthology, IEA based on FABP2 (Hsa)
- Fcgr2a: implicated via orthology, IEA based on FCGR2A (Hsa)
- Fcgr2al1: implicated via orthology, IEA based on FCGR2A (Hsa)
- Fgb: implicated via orthology, IEA based on FGB (Hsa)
- Fgg: implicated via orthology, IEA based on FGG (Hsa)
- Gas6 (growth arrest specific 6): implicated via orthology, IEA based on GAS6 (Hsa)
- Gfap (glial fibrillary acidic protein): marker via orthology, IEA based on GFAP (Hsa)
- Gfra1: marker, IEP PMID:11476594
- Gpx3: marker via orthology, IEA based on GPX3 (Hsa)
- Gstm1: implicated via orthology, IEA based on GSTM1 (Hsa)
- Gstm2: implicated via orthology, IEA based on GSTM1 (Hsa)
- Hdac1: marker, IEP PMID:24657831
- Hdac2: marker, IEP PMID:24657831 | marker via orthology, IEA based on HDAC2 (Hsa)
- Hdac4: marker, IEP PMID:24657831
- Hgf: implicated, IDA PMID:16421510
- Hmgcr: implicated via orthology, IEA based on HMGCR (Hsa) | implicated, IMP PMID:16316970
- Hmox1: implicated via orthology, IEA based on HMOX1 (Hsa)
- Hp: marker via orthology, IEA based on HP (Hsa)
- Hspa1b: implicated via orthology, IEA based on HSPA1B (Hsa)
- Icam1: implicated, IMP PMID:10066862
- Ifng: marker via orthology, IEA based on IFNG (Hsa)
- Igf1: marker, IEP PMID:15567334 | marker via orthology, IEA based on IGF1 (Hsa)
- Igf1r (insulin-like growth factor 1 receptor): implicated via orthology, IEA based on IGF1R (Hsa)
- Il10: marker, IEP PMID:23981596 | implicated, IDA PMID:23786953 | implicated via orthology, IEA based on IL10 (Hsa)
- Il18: marker, IEP PMID:21171972
- Il1rn: implicated via orthology, IEA based on IL1RN (Hsa)
- Il4: marker via orthology, IEA based on IL4 (Hsa)
- Il4r (interleukin 4 receptor): marker via orthology, IEA based on IL4R (Hsa) | implicated via orthology, IEA based on IL4R (Hsa)
- Il6 (interleukin 6): implicated via orthology, IEA based on IL6 (Hsa)
- Itga2: implicated via orthology, IEA based on ITGA2 (Hsa)
- Itga2b: implicated, IMP PMID:15678115
- Itgam: implicated, IMP PMID:12805500
- Itgb3: implicated, IMP PMID:15678115 | implicated via orthology, IEA based on ITGB3 (Hsa)
- Jak2: implicated, IMP PMID:18079966
- Kdr: implicated, IMP PMID:20101028
- Kif6: implicated via orthology, IEA based on KIF6 (Hsa)
- Kl: implicated via orthology, IEA based on KL (Hsa)
- Kng1: implicated via orthology, IEA based on KNG1 (Hsa)
- Kng2l1: implicated via orthology, IEA based on KNG1 (Hsa)
- Lcn2 (lipocalin 2): marker via orthology, IEA based on LCN2 (Hsa)
- Ldlr: implicated via orthology, IEA based on LDLR (Hsa)
- Lif: marker via orthology, IEA based on LIF (Hsa) | marker, IEP PMID:18042242
- LOC120102174 (macrophage migration inhibitory factor-like): marker via orthology, IEA based on MIF (Hsa)
- Mapk8 (mitogen-activated protein kinase 8): implicated, IDA PMID:10773432
- Mif: marker via orthology, IEA based on MIF (Hsa) | marker, IEP PMID:19131653
- Mif-ps1 (macrophage migration inhibitory factor, pseudogene 1): marker via orthology, IEA based on MIF (Hsa)
- Mifl2: marker via orthology, IEA based on MIF (Hsa)
- Mifl3 (macrophage migration inhibitory factor like 3): marker via orthology, IEA based on MIF (Hsa)
- Mifl4: marker via orthology, IEA based on MIF (Hsa)
- Mir494: marker via orthology, IEA based on MIR494 (Hsa)
- Mmp1: implicated via orthology, IEA based on MMP1 (Hsa)
- Mmp1b: implicated via orthology, IEA based on MMP1 (Hsa)
- Mmp2: marker via orthology, IEA based on MMP2 (Hsa) | marker, IEP PMID:19840223
- Mmp3: marker, IEP PMID:24194350
- Mmp9: implicated via orthology, IEA based on MMP9 (Hsa) | marker, IEP PMID:16051896; IEP PMID:19556529
- Mthfr: implicated via orthology, IEA based on MTHFR (Hsa)
- Myh15: implicated via orthology, IEA based on MYH15 (Hsa)
- Ndfip1: marker, IEP PMID:22417925
- Ndufc2: implicated via orthology, IEA based on NDUFC2 (Hsa) | implicated, IMP PMID:26888427; IMP (Ndufc2<em2Mcwi>) PMID:26888427
- Nedd4l: marker, IEP PMID:22417925
- Nefl (neurofilament light chain): marker via orthology, IEA based on NEFL (Hsa)
- Ngf (nerve growth factor): implicated, IMP PMID:19061539
- Nos1: implicated, IMP PMID:19408167
- Nos2: marker, IEP PMID:21171972
- Nos3: implicated via orthology, IEA based on NOS3 (Hsa) | marker, IEP PMID:18234158; IEP PMID:29152647
- Nostrin: marker, IEP PMID:11489260
- Nppa: implicated via orthology, IEA based on NPPA (Hsa)
- Npy1r: implicated, IMP PMID:10891620
- Nr3c1 (nuclear receptor subfamily 3, group C, member 1): implicated, IDA PMID:20858282
- Ntrk2: marker, IEP PMID:34284448
- Pak1 (p21 (RAC1) activated kinase 1): marker via orthology, IEA based on PAK1 (Hsa)
- Pde4d: implicated via orthology, IEA based on PDE4D (Hsa) | marker, IEP PMID:17922411
- Pde5a: implicated, IMP PMID:19729580
- Pdgfra: marker, IEP PMID:15342968
- Pla2g7: marker via orthology, IEA based on PLA2G7 (Hsa)
- Plat: marker via orthology, IEA based on PLAT (Hsa)
- Pon2: implicated via orthology, IEA based on PON2 (Hsa)
- Ppp1r15a: implicated, IDA PMID:24573692
- Prkcd: implicated, IMP PMID:17350602
- Proz (protein Z, vitamin K-dependent plasma glycoprotein): implicated via orthology, IEA based on PROZ (Hsa)
- Ptgs2: implicated via orthology, IEA based on PTGS2 (Hsa)
- Pth: marker via orthology, IEA based on PTH (Hsa)
- Retn: implicated via orthology, IEA based on RETN (Hsa)
- Rnls: implicated via orthology, IEA based on RNLS (Hsa)
- RT1-B: implicated via orthology, IEA based on HLA-DQB1 (Hsa)
- RT1-Ba: implicated via orthology, IEA based on HLA-DQA1 (Hsa)
- RT1-Bb: implicated via orthology, IEA based on HLA-DQB1 (Hsa)
- RT1-Db1: implicated via orthology, IEA based on HLA-DRB1 (Hsa)
- RT1-Db2 (RT1 class II, locus Db2): implicated via orthology, IEA based on HLA-DRB1 (Hsa)
- S100b: marker via orthology, IEA based on S100B (Hsa) | marker, IEP PMID:17706250
- Scnn1a: implicated via orthology, IEA based on SCNN1A (Hsa)
- Sell: implicated via orthology, IEA based on SELL (Hsa)
- Serpine1: marker via orthology, IEA based on SERPINE1 (Hsa)
- Src: implicated, IMP PMID:19741150
- Tgfa: implicated, IMP PMID:19248822
- Thbd: marker via orthology, IEA based on THBD (Hsa)
- Timp1 (TIMP metallopeptidase inhibitor 1): marker, IEP PMID:9472898
- Tlr4: marker via orthology, IEA based on TLR4 (Hsa)
- Tnf: marker, IEP PMID:21171972 | implicated via orthology, IEA based on TNF (Hsa)
- Tnfrsf11b: marker via orthology, IEA based on TNFRSF11B (Hsa)
- Tnni3: marker via orthology, IEA based on TNNI3 (Hsa)
- Ucp2: implicated via orthology, IEA based on UCP2 (Hsa)
- Vcam1: implicated via orthology, IEA based on VCAM1 (Hsa)
- Vegfa: marker, IEP PMID:11585245

Further genes annotated to more specific terms (232):
A2m, Ace2, Adk, Adnp, Adora1, Aif1, Aifm1, Ak1, Aldh2, Ang, Ang2, Anxa1, Ap2b1, Apaf1, Apoa5, Apob, Apoe, App, Aqp4, Arc, Arrb2, Atp2b2, Bad, Bax, Bcan,
Bcl2, Becn1, Bhmt, Bnip3, Bnip3l, Brinp3, C1qtnf6, C3, Cacna2d1, Calca, Calcrl, Camk2a, Cartpt, Casp6, Casp9, Cbs, Cd86, Cd8a, Cldn5, Cort, Creb1, Crh, Crlf2, Crp, Crtc1,
Ctsb, Cxcl10, Cxcr3, Cyp11b1, Cyp2e1, Cyp2r1, Dcx, Dicer1, Dnmt3a, Dynll1, Egr1, Egr2, Egr4, Eif2s1, Elane, Epcam, Ephb2, Epn1, Epo, Ercc6, F5, F7, Fadd, Fgf2, Folh1,
G6pd, Gap43, Gapdh, Gch1, Gdnf, Ghrl, Ghsr, Glul, Gpnmb, Grin1, Grin2a, Grin2b, Grin3a, Grin3b, Grpel1, Gsk3b, Gsn, Gzmb, H19, H2-m10.6l, Hamp, Has2, Hdac5, Hdac9, Hif1a,
Hmgb1, Hmgb1-ps33, Hmgb1-ps34, Hmgb1-ps8, Hmgb1l2, Hmgb1l5, Hnf1a, Hnmt, Hspa4, Htr2b, Htra1, Htra2, Hvcn1, Ifnb1, Igf2, Il13, Il15, Il1b, Il2, Il5, Il7r, Ireb2, Irf4, Itga9, Kalrn,
Kcnk6, Kcnn4, Lig3, Lipg, Lta, Ltc4s, Mag, Map2, Map3k5, Mapk1, Mapk3, Mapt, Mdk, Meis2, Mgp, Mir107, Mir140, Mir145, Mir21, Mir210, Mir223, Mir29b1, Mir30a, Mir383, Mmp14,
Mmp8, Msi1, Mt3, Mtor, Mtr, Myrf, Nae1, Nampt, Ncam1, Ndufa13, Nes, Nfe2l2, Nfkbia, Ngfr, Nod2, Notch3, Nox1, Npy, Nqo1, Nr1h3, Nrg1, Ogg1, Parg, Park7, Parp1,
Pawr, Pbx1, Pdgfrb, Pdx1, Phactr1, Polb, Pon1, Ppp1r1b, Ppp2ca, Prcp, Prkcg, Pros1, Ptgis, Ptprz1, Rbfox3, Rbp4, Rgma, Rpl28, RT1-A1, RT1-A2, RT1-CE1, RT1-CE11, RT1-CE14, RT1-CE16, RT1-CE2,
RT1-M10-ps4, RT1-M2, RT1-S3, Runx1, Scn7a, Serpinf1, Serping1, Shh, Sirt1, Slc12a2, Slc1a2, Slc2a1, Slc6a1, Slc9a1, Slpi, Smo, Snap91, Sod1, Sos1, Tbxas1, Tgfb1, Th, Tlr2, Tnfrsf1a, Tomm40,
Tpcn2, Trem1, Tslp, Tyms, Upp1, Vim, Xrcc1
